GBA1LP (Homo sapiens): relations recorded in curated interaction databases

GBA1LP interacts with ACACB (BioGRID) [PMID 33961781]; AKAP1 (BioGRID) [PMID 33961781]; APAF1 (BioGRID) [PMID 33961781]; BCOR (BioGRID) [PMID 33961781]; C15orf39 (BioGRID) [PMID 33961781]; CCT6B (BioGRID) [PMID 33961781]; DVL2 (BioGRID) [PMID 33961781]; FIBP (BioGRID) [PMID 33961781]; GBA1 (BioGRID) [PMID 33961781]; HNRNPH1 (BioGRID) [PMID 26760575]; MAPRE2 (BioGRID) [PMID 33961781]; RICTOR (BioGRID) [PMID 33961781]; SERPINB4 (BioGRID) [PMID 33961781]; SORT1 (BioGRID) [PMID 33961781]; TBL1X (BioGRID) [PMID 33961781]; TBL1XR1 (BioGRID) [PMID 33961781]; TOMM22 (BioGRID) [PMID 33961781]; TOMM40 (BioGRID) [PMID 33961781]; TOMM5 (BioGRID) [PMID 33961781]; TUBA1C (BioGRID) [PMID 33961781]; TUBA4A (BioGRID) [PMID 33961781]; TUBB8 (BioGRID) [PMID 33961781]; UTP6 (BioGRID) [PMID 33961781]; ZMYM4 (BioGRID) [PMID 33961781].